Gene list: APOBEC/CMP deaminase, zinc-binding
Species: Homo sapiens
Database: Harmonizome dataset InterPro Predicted Protein Domain Annotations
Link: https://www.ebi.ac.uk/interpro/entry/IPR016192
Set type: protein domain
Association: protein-protein domain associations by sequence similarity to domain signatures
Measurement: association by computational motif search

Genes (12):
- ADAT2 (adenosine deaminase tRNA specific 2)
- AICDA (activation induced cytidine deaminase)
- APOBEC1 (apolipoprotein B mRNA editing enzyme catalytic subunit 1)
- APOBEC3A_B (APOBEC3A and APOBEC3B deletion hybrid)
- APOBEC3B (apolipoprotein B mRNA editing enzyme catalytic subunit 3B)
- APOBEC3C (apolipoprotein B mRNA editing enzyme catalytic subunit 3C)
- APOBEC3F (apolipoprotein B mRNA editing enzyme catalytic subunit 3F)
- APOBEC3G (apolipoprotein B mRNA editing enzyme catalytic subunit 3G)
- APOBEC3H (apolipoprotein B mRNA editing enzyme catalytic subunit 3H)
- CDA (cytidine deaminase)
- CDADC1 (cytidine and dCMP deaminase domain containing 1)
- DCTD (dCMP deaminase)
